PHENPROCOUMON
Homo sapiens, DGIdb

Targets (5):
- STX4 (syntaxin 4): PharmGKB
- EPHX1 (epoxide hydrolase 1): PharmGKB
- PPARA (peroxisome proliferator activated receptor alpha): PharmGKB
- VKORC1 (vitamin K epoxide reductase complex subunit 1): inhibitor; ChEMBL, GuideToPharmacology, TEND, TTD, TdgClinicalTrial
- CYP2C19 (cytochrome P450 family 2 subfamily C member 19): PharmGKB
